Organism: Mus musculus
Source: Enrichr library ENCODE Histone Modifications 2015
Set type: genes marked by a histone modification in a cell type, from ChIP-seq
Resource: http://genome.ucsc.edu/ENCODE/downloads.html

Genes (2000):
Nmd3 Nup43 Ascc1 Cenpt Uqcr11 Cbr1 Zfp317 Fam98b Pdap1 Fbxw11 Pink1 Gm5464 1110059E24Rik Gm16675 Mob1a Hkdc1 Prpf38b Med16 Chac2 Clspn Cmtm6 Chchd4 Fbxo17 Mir760 Rbm3os
Pdp2 Phospho2 Bicc1 Casd1 Kpna6 Socs4 Pik3c2a Cdh6 Ice2 Mrgpre Nop53 Cmtm4 Hexim2 Lig3 Man2c1 Nsl1 Gtpbp3 Copg2 Rbm4b Pheta2 Cct4 Zbtb21 Pura Fadd Mcm3ap
Urgcp Rtl6 Galnt1 Derl1 Tirap Snw1 Ergic2 Ube2m Per3 Lgals7 Cdyl2 Fmod Cdk5rap1 Nxpe2 Nudcd3 Dcaf1 Parg Rrn3 Ciz1 Uros Hapln1 Nckap5 Zfat Phc3 Ywhab
Parp3 Stk35os1 Selenot Slc9a1 Hmgb1 Supt20 Krcc1 Atrx Slc25a3 Robo1 Gm9054 Bcat2 Spice1 Oxgr1 Cd1d1 Arhgap10 Zbtb45 Gal3st4 Mdm4 Gm4890 Mir802 Efna1 Jrk Rprd2 BC023829
Diaph2 Cage1 Commd8 Naca Endog Steep1 Gm12522 Dhodh Nop10 Ripk2 Eif2s1 Ctr9 Susd6 Mrps5 Zfp229 Senp3 Hoxa3 Map3k2 St6galnac3 Epm2a Thap7 Rabgap1 Orai1 Rras2 Zfp599
Hdac10 Septin10 Smc3 Smim30 Phtf1 Hddc3 Tut1 Chtop Eid1 Ccdc28a Ly86 Glmn Esd Prcc Pon2 Agpat4 3300002I08Rik Mettl3 Ism1 Lrpprc Osgepl1 Cdc37 Mrpl48 Tex22 Anapc15
Pld1 Ogdh Nt5m Otub1 Paqr8 Pde7b Mtx2 Cops5 Haus2 Srsf7 Arhgap35 Nsmce3 Casp3 Lrr1 Lrig2 Dpp8 Psmb4 Pisd-ps2 0610040F04Rik Kansl2 Tab1 Hopx Rnf169 Apbb3 Eif1ax
Hells Tjp1 Thoc6 1810014B01Rik Cstf2 Dstn Tmem185b 6230400D17Rik Apod Acadm Atf7 Zfp473 Rnf111 Prdx1 1810009A15Rik Parp11 Ppp2r1a Poldip3 Pgls Lcmt2 Pex7 Mageb3 Ptgfr Ndc1 Hint2
Dync2li1 Cct8 Zfp568 Mrpl36 Zfp507 Hdhd2 Tmem126b Zmpste24 Pja1 Cnst Ccdc62 Dock11 Dnaja2 A230028O05Rik Cnih4 Adig Cdk5rap2 Scai Nfkb1 Pes1 Tmem70 Nme4 Rsl1d1 4933421O10Rik Ccnc
Rsrp1 Gm20604 Farsb Fam3a Mcrs1 AA987161 Chordc1 St3gal6 Reps1 Zfp334 Srsf11 Rexo4 Polr2i Nrbp1 Yju2 Klhl20 Rfc3 Fam72a Galnt5 Map3k1 Rhoj Prorsd1 Pcsk5 Snrnp200 Adamts15
Bbx Spns1 Ccdc12 Enkur Brpf1 Cped1 Carf Pipox Rhob Tspan31 Frat2 Dlat Ints7 Gusb Dhx30 5730405O15Rik Ddx28 Wapl Ccdc90b Maff Wnk1 Zfp319 Ccdc88a Mir320 Tnrc6a
Fto Mgat5 Lbr Bloc1s1 Nup85 Yrdc Pih1d2 BC003331 Tmem161b Mapk1 Lrrc49 Zfp563 Trmt10c Cse1l Gm38431 Pick1 Myb Gmeb2 Ppat Gprasp1 Eif5a Mettl14 Fam216a Ddx59 Pals1
9430038I01Rik Zfp146 Mrln Pim1 1110004F10Rik Rdh13 Magohb Ptcd3 Rwdd2b Pfdn5 Haghl BC053749 Rmi2 Mplkip Slc5a6 4732416N19Rik 4632427E13Rik Abhd17c Polr1a Atf6 Cul3 Ttc32 Zdhhc7 Fbn2 Slc7a6
Gm15545 Rasl11b Btbd2 Tbl1x Tstd2 Lyrm2 Tzmp1 Gucy1a2 Dph6 Pex26 Styxl2 Trim27 Ube3b Sdhaf3 Srgap1 Map2k2 Kdm5c Tln1 Zfp422 Commd10 Mrpl57 Mtbp Mettl25b Fam120c Aldh16a1
Ube2d-ps Ercc5 Fkbp14 Pdzrn3 Spr Slfn9 Hic2 Tmem258 Meox1 Exo1 Scarb2 Slc25a53 Itm2b C2cd5 Ewsr1 Ubr3 Uxt AW209491 Hoxc11 Rtel1 Pcid2 Zfp605 Cnbd2 Fam133b Svep1
Thap4 Gars1 Nat8f1 Eef1b2 Ndufb3 Ubc Tdg-ps2 Nol7 Imp3 Ap1g1 Abhd16a Cyp2d22 Coq7 Gosr1 Bphl Entrep3 Ube2d3 Zkscan8 Tatdn1 Ubxn6 Zranb2 Mical1 Fbxo8 Zfp523 Ap1m1
Zbtb6 Phf7 Ift25 Katnbl1 Timm22 Zfp647 Zfp12 Dlg1 St3gal4 Gtpbp4 Smim8 Ino80b Ccl25 Gabpb2 Pdgfrb Gng11 Dhcr7 Mrps30 Pomt2 Lsm5 Ube3c Zc3h11a 2810021J22Rik Scarna2 Atg10
Gm5083 Akirin2 Cbr4 Wac Rp9 Wwc2 Ccdc80 Atpsckmt Ube2a Wdr83 Kpna1 Nagk Gtf2a1 Osgep Stx5a Snhg18 Hnrnph2 Mon1b Riok1 Mib1 Igfbp3 Rbbp5 Cab39 Pagr1a Brd9
Sash1 Zfp963 Ivd Raly 3425401B19Rik Rab7b Mapk1ip1l Tbc1d4 Snx3 Bysl Cpped1 Zfyve16 Cdkal1 Plod3 Ghr Axl Naa16 Dnaja3 Lsg1 4931440J10Rik Sugp2 Arl5b Capns1 Vcl Rif1
Gsk3b Tmem14a Xylt2 Rbm33 Zkscan17 Lyplal1 Vps51 Abraxas1 Med21 Nipbl Tbl3 Accs Thoc2 Ing5 Pole4 Slf1 Naf1 Cox7a2l Cmtm5 Afg1l Polr1g Mtln Sox12 Gper1 1810062G17Rik
BC026590 Hpgds Mpst Snx24 Lrp12 Sdha Scfd1 C330018D20Rik Atg101 Cpsf2 Bcl2l13 Dhfr Rb1cc1 Lum Scnm1 2010009K17Rik BC016423 Tmem128 2810001G20Rik Efna4 Tmem131 Apc Pccb Aldh3b1 Gas2
Cdc25a Lox Cox7a2 Zfp648 Ggnbp1 Eif4enif1 Egflam Ndufa2 Larp4b Zfp748 Mocs3 Fan1 Arcn1 Cavin2 Rap2c Retsat Pgghg Nedd8 Lrrc57 Slc9a8 Dnajc10 8430429K09Rik Zfp868 Hmox2 Lman1
Zfp54 Esco1 Fen1 Ssh1 Atxn7l3b Eef1akmt1 Septin7 Rrp1 1110036E04Rik Kdm1a Nup62 Irak1bp1 Gosr2 Errfi1 Scamp1 Mrps7 Rbak Sumo1 Ophn1 Kpna3 Myl12a Zfp467 Mkks Spred2 Zfp773
Tcf12 Ndufa7 Ttc17 Parp2 Appbp2 Mad2l2 Fbxl7 Zfp408 Ccdc97 Tnfrsf21 Sem1 9230116N13Rik Septin11 Eloc Nhlrc3 Rftn2 Peg12 Rp2 Rasa2 Dpm1 4933400C23Rik Clock Tm9sf4 Specc1 Txn2
Slc2a12 Elf1 Clic4 Vps37b Nop58 Ccnt1 Armh3 Obi1 Rtcb Ube2d2a Sh3bp5 Smim13 Acvr2b Hnrnpab D030045P18Rik Syap1 Xpo1 F8a Vps36 Leng8 Psph Puf60 1700001G11Rik Zfp873 Orc6
Sike1 Toe1 Zfp266 Cops3 Il4i1b Psmb1 BC006965 Amdhd2 Zfp454 Adamtsl2 Nek9 Stkld1 Eif4g3 Iba57 Gm973 Ninl Ufl1 Cbx1 Vps54 Fxn Slc35b1 Nup50 Commd2 Srr Ifi44l
Antxr1 Arpc4 Rps24 Smg9 Tacc3 Rnf103 Tmem59 4930503L19Rik Scrn2 Cwf19l2 Zbtb44 Sec11a Far1 Adar Ibtk Tnfsf12 Higd1a Srebf2 Dennd4a Elovl5 Tmed7 Zfp267 Cope Alkbh1 Atp6v0c
Exosc10 H2az2 Zfp619 5430405H02Rik Snord55 Slc7a11 Zbed3 Polr3f Ogt Zfp455 Mir199a-2 Zfp64 Fbxl3 2610008E11Rik Smpd5 Fkbp3 Nsmaf FUT10 Tlr4 Fbxl4 Aarsd1 Masp1 Dleu2 Mospd3 Adat3
Erbb3 Mark3 Nrip1 Ttll4 Clhc1 Tyw5 Csnk1a1 Pan2 Mtx3 Khnyn Gal3st3 9330133O14Rik Csnk1d 2310010J17Rik Mtpap Hcfc1r1 Chkb Lsamp Pyroxd2 Cenpk Sgcd Zfp280c Dnajb4 Htt Erap1
Tmem168 Thap3 Szrd1 AK010878 Cmc2 Exoc2 Fbxl15 Fam168a Mapk8 Drg1 Cenpm Wdr45 Dnajb14 Scn2b Pdxp Zfp867 Map3k7 Flywch2 Gm10549 Gins1 Ammecr1l Tril Thbs2 Rps27 Hnrnpk
Nemp2 Gm16062 Mier1 Top2a Scml2 Cfap96 Orc5 Ten1 Oat 4930522O17Rik Dnajc17 Bvht Arl4d Arl6 Edc3 Aimp1 Pom121 Sqle Lemd2 Pramel12 Sart3 Zfp786 Iftap Ndufb10 Rab8b Tonsl
Zfand5 Uba2 Tmem260 Med17 Btbd3 Patj Zfp105 Ypel5 Coq9 Eftud2 2410006H16Rik Anapc4 Trdmt1 Snhg17 Mtmr3 Pcgf1 4930555B11Rik Arf4 Prorp Prkdc Bccip Cdk6 Gstcd Ubtd2 Ncapg
Crtc3 Ift38 Gm16287 BC020402 Ecrg4 Rpl35a 4930581F22Rik Rexo1 4921536K21Rik Itfg1 Commd5 Azi2 Tmub2 Nrip2 Slc30a6 Wasf1 Sdhaf4 Rnf149 Ppp4c Ing3 Srgap2 Gxylt2 Vps52 Nmnat3 Prr11
Lrp6 Zfp961 Yipf6 Cr1l Akap6 Dnajc2 Tpm1 Arih1 Ift81 Osbpl3 BC005561 Fancf Dcph1 Rpn2 Pigv Fam219b Mas1 Ankfy1 Wdfy3 Cfap44 Prpf39 Fam117b Oacyl Ror2 Ror1 Rora Sumo3
Atg12 Mettl4 Tnrc6c Mir100hg Pmf1 Tyw2 Zfp668 Uba6 Rps6ka5 Ankrd26 Dnajb6 Mmgt1 Bgn Dnaaf10 Csrnp2 Txlna 2610507I01Rik Nck1 Yeats2 Tk1 Zfp764l1 Dennd6b A930015D03Rik Gpx7 Gga3
Vcf2 Tnpo2 Nelfa Cxxc5 Cyp51 Pex11b Csnk1g1 Mad2l1 Smdt1 Ift52 Psmc6 Ythdc2 Dmac2l Megf8 Banf1 Clk4 Itprip Ldhb Ddhd2 Bbs2 Fes Zfp945 Esr1 Wdr12 Lsm12
Mir5132 Zkscan1 Kat2b Tbce B4galt1 Gm10033 Trappc6a Zfp335 Hspa12b Bckdk Mylk3 Arid4b Aste1 Piga Rbms2 Elp1 Dglucy Zfp558 Pcbd2 Ubap2 Hps5 Rpl14 Lpin3 Fance Gpr108
Cited1 Cetn3 Cebpzos Tmem50a Hycc2 Trim41 Mrpl58 Med12l 1110038F14Rik Zfp248 Gm15612 Mif4gd Slx4ip Gdi1 Serpinb9 Snx18 Cdk17 Ube2n Sfxn5 4930509E16Rik Cbx5 Mgst1 Zc3h18 Fam89b Pole2
Hdac8 Bmpr1b Snx33 Mir2861 1700056E22Rik Tpr Mansc4 Ankle2 Elp6 Rbm14 Zfp974 Rnf7 Brd10 Rps14 Sae1 Spata17 Rnh1 Shoc2 Uqcc1 Stxbp5 Pak1ip1 Jpt1 Apool Bag6 Heatr3
Orc1 Cstb Caskin2 Osbpl9 Znrf2 Endov Arhgef17 Glul B4galt4 Rchy1 2310015A10Rik S100pbp Gbe1 Cyb5d2 2610306M01Rik Xpa Zdhhc6 Bnip3l Gm13446 Supt7l Ghdc Plrg1 BC031361 Smc2os Map2k6
Lrrc41 Zfp37 Wdr41 Rufy1 Pbdc1 Zfp60 Cacfd1 Rfc1 Rab2a Gng2 Cul2 Prkra Rbm8a Eef1d Bmyc Fkbp2 Polr3b Mpzl3 Tbck Zfp13 Smarce1 Mir1953 Dlst Eif3e Dubr
Katnal2 Cdnf Eif2s3x Msh2 Zfp446 P3h2 Smcr8 Ube2r2 Cdh2 Bloc1s6 Dars2 Stpg2 Cox15 Tent4b Hnrnph3 Zfp85 Zfp780b Adamts12 AY074887 Rps15a Pigyl 1700065D16Rik Mirlet7i Prrc2c Xbp1
Fbxo7 Tra2a Kdm2b Rpl19 Ctbs Zfp658 Taf5 Smarcad1 Slc25a17 Vcpip1 Mettl18 Churc1 Nr1h2 Lars2 Rab1b Knl1 B3galt2 Clip1 Rac1 Paip2 Ddx31 Cnot4 Zfp472 Rpap2 Taok1
Tnpo3 Nup205 Eri3 Crcp H2ax Cep41 Lrrk1 Cnn2 Naa38 Tacc2 Lyset Pih1d1 Paxbp1 Zfyve19 Sec16b Trmt1l Utp6 Chsy1 Polg2 BC064078 Zfp787 B930059L03Rik Rbm27 Rnf141 Commd3
Ring1 Son Trip13 Emc1 Fam13a Ttc33 Scd2 Agpat5 Stub1 Btbd9 Robo4 D17H6S53E Polr2g Cwc27 Smc2 Lef1 Zdhhc1 Ociad1 Slc25a38 Camsap2 Pdxk-ps Galk1 Nek1 Cops2 Runx3
Kif5b Rnaseh2a Oas1c 2900060B14Rik Il1r1 Atf2 Selenop Mtr Nudt8 Cln6 Plaa Zbtb14 Zcchc2 Wee1 Cs Ankrd12 Kat5 Harbi1 Snord49b Plscr3 2310009B15Rik Ppcs Mmadhc Myo1e Ppp6c
Pqbp1 Uggt2 Foxred1 Mkln1 Gtf3c4 Fibin Vamp3 4933431E20Rik Tvp23a Nrde2 Tprkb Psmg2 Cacnb2 Adsl Gnai3 Ythdc1 4930579K19Rik Bcl6 Slc25a14 Sirt4 Oga Rpl21 Gtf3c5 Actr5 Setmar
Zmynd12 Rfwd3 G6pdx Map3k4 Ndufs1 Pi4kb Atp6v1e1 Scaf8 Lxn Cfap300 Lrrc27 Gpsm1 Magee1 Snrpe Senp8 Cggbp1 Mettl16 Sigmar1 Zdhhc20 Zfp286 Lsm14b Slc43a3 Srebf1 Rps27rt Spcs1
Trit1 Aptx Vps72 Usp1 Tpd52l2 Tuba1a Sat2 Ppp1r37 Rpp14 Bcl2l12 Raver1 Rnf138 Sh3tc1 Chrac1 Hus1 Gm16386 Cuta Zcchc3 Rsbn1 Pdha1 Atp9b Zbtb3 Heatr5a Thtpa Slc35a2
Arl14ep Cask Cdc23 Snx17 Gt(ROSA)26Sor Matcap1 Trappc4 Sec24b Tmem170 A430033K04Rik Ctbp1 Snrpf Ybey Nek7 Snhg7 Mall Ubxn8 Ankib1 Tmem204 Stn1 Cep162 Zhx3 Nudcd1 Tiprl Mrpl16
Snrpd1 Prr14 Nubp1 Sspn Acat2 Pex11g Btbd8 Trim28 Zbed5-ps Whamm Spin4 Trp53inp2 Rab4a Cer1 Pkd2 Rabep2 Poglut2 Hoxd8 Ints13 Hectd1 Sgip1 Upf3a Ddx55 Sppl2a Zfp426
Procr Cdk20 Golim4 Pnpla6 Mir1893 Nbn Cxxc1 Sbds Mir484 Bfar Sra1 Zfp938 Mcur1 Gnb4 Lama2 Hint1 Mapk6 Klhl15 Stxbp4 Ralgapa1 Sparc Qrich1 Aar2 Galnt10 A230001M10Rik
Taf9 Rhbdl2 Zfp384 Dusp1 Syne4 Iws1 Ahcyl1 Med24 Timp1 Lmbrd2 Rbm22 Ino80c Pgap2 Btn2a2 Tgfbrap1 Specc1l Gnpda2 Wbscr25 Hccs Cenpo Uvssa Papolg Sec61g Mrpl33 Fkbp7
Ajuba Acvr1 Rpf1 Chst3 Tmem209 Mrpl54 BC027231 Stox2 Mir5122 Supt16 Mbtps1 Tcim Zfp784 Tmem18 A930007I19Rik Glcci1 Peg13 Tcp1 Nherf2 9330151L19Rik Rpl22l1 Cactin Hk1os Pou2f1 Rpl34
Srpk2 Rxylt1 Top2b Rbm4 Zfp51 AU019823 Dedd Nckap1 Kmt2c Mir675 Rps23 Tcf25 Zfp119a Bco2 Sgf29 Slc17a5 Zfp870 Gemin6 Atat1 Ppa1 Ptrhd1 Zfp760 Srrm2 Tmem222 Zfp958
Acbd6 Prag1 Msh3 Psmc5 Usp3 Igsf10 BC017158 Dock1 Tuba1c AI316807 Oxsr1 Ptprg Maip1 Madd Smg6 Terc Rpl32 Mrtfb Uxs1 4930539J05Rik Tsc22d4 3830408C21Rik Snapc5 Glod4 Mtmr4
Rbm10 C920006O11Rik Zc3h8 Ndufaf5 Klhl13 Cd2ap Fam227a Lman2 Mir99ahg Fam53a Arid1b Slc33a2 Mre11a Fbxo4 Aldh3a2 Dvl2 Eed Ipo13 9130401M01Rik Tceanc2 Prim1 Cbr2 Zfp110 Med11 Peak1
Tek Clasp1 Tmem68 AA388235 Pigo Mapk1ip1 Top3a Enox2 Vps13c Runx1t1 E130008D07Rik Eny2 AW549877 Zeb2os Fam53b Cdyl Ppil1 Ndufc1 Alg14 Acox1 Lhfpl1 Ppie Lrch1 Impa1 Svopl
Zfp637 Selenow Gmnn Eif4h Idi1 Armc6 Isoc1 Atp5pf Ears2 Idh3g 4930515G01Rik Tlcd1 Dohh Gm14379 Slc25a4 Frat1 Dbr1 Mepce Rbck1 Trim12c Krtcap2 Ipo11 4930452A19Rik Meaf6 Zfp712
Myom1 Dhx9 Ifi35 Dus4l Lrrk2 Ston1 Cep85l Tarbp1 5430403N17Rik Trmt11 Mfn2 Lsm2 Btd Fam187b Gm14634 Zfp14 Tsg101 Hemk1 AI480653 Psmg3 Ctdsp2 Gsto2 Izumo4 Ammecr1 Ralgps1
Bkgd Gm2518 Mrrf Rsrc2 Mdh2 Selenoh Hdac11 5730522E02Rik Plpp5 Get3 Ywhaq Gga2 Slc41a1 Nhsl1 Ap3m1 Cbll1 Kptn Dhrs13 Gm14812 Mblac1 Art5 Zfp410 Sult1a1 Kdm5d Tbcb
Nox4 Cep76 Flcn Hint3 Ddx1 Cipc Zfp871 Vars1 Calcrl Ckap2 Exosc8 Rabepk Dele1 Senp2 Cklf Fem1b Rab11fip2 Mir3960 Fhl4 Armcx5 Smpd2 Tgoln1 Cerk Rnpc3 Tor1aip1
Zup1 Anxa1 Slc39a6 4930502E09Rik AW551984 Kpna4 Tsacc Vdac3 Vti1b Ppp2r2a Zbtb33 Abl2 Tcaf1 Tuba1b Ilf2 Emd Dhx38 Nfkbiz 4930455D15Rik Sfswap Ppp6r3 Fbxo16 Fez2 Csdc2 Usp27x
Prpsap1 Bltp3a Ppp4r3a Ndufs8 Panx3 Glipr2 Gtpbp10 Pdcd7 Avl9 Amz2 Snrnp70 Xrcc2 Rad51 Colec12 Trmo 4930556M19Rik Bclaf3 Fra10ac1 Znhit2 Chd6 Ttc5 Cenps Klf10 BC096441 1700120C14Rik Zfp493
Zfp518a Zwilch Sec13 Agbl3 Wdr82 Mvb12b Gabpb1 Setd4 Papola Cisd2 Mir3092 Rab4b Antxr2 Zfp389 Clec2d Stard6 Gm12359 A630066F11Rik Clip3 Rbm25 Mms19 Rnf6 BC090627 Gar1 Lrpap1
Irf2bp1 Fam228b Scamp4 Mrpl42 Phf11d Cep20 Rccd1 Ncaph Vrk3 Alg3 Acot2 Serbp1 Cox18 Ccdc138 Ndufs7 Wars2 Rab11a Klc1 Pafah1b3 Acbd3 Zfp383 Slc30a1 Mcmbp Zcchc10 D16Ertd472e
Usp19 Uchl3 Uba7 B3galt5 Gm15910 Dis3l2 Gstm4 Dip2c Bmi1 Eef1akmt2 Txndc9 Trim16 Grsf1 Bbox1 Cldn8 Mphosph6 Bnc2 Trp53bp1 Wdr44 AU040320 Sipa1l1 H2ac25 Ndufaf3 Thap6 Borcs7
Wbp4 Zfp81 Brd7 H2bc8 Phka2 Pde12 Kdm4a Chst15 Golga3 Dnajc19 Rttn Rabl3 Akr1b8 Rps17 Nexn Slc15a4 Gabarap Snapc2 Fads2 Klhl7 Pnrc2 Rmi1 Abca1 Ptrh2 Dhx15
Smurf2 Sephs2 Pcm1 Gsr Afg2a 4933408J17Rik Tlr3 Cst3 Mpnd Tmem116 Ubn1 Psmd10 Ppdpf Mpped2 Psmg4 C87436 Bscl2 Id4 Kdm8 Tut4 Ahdc1 Mrpl27 Hnrnpdl Polr1h Trio
Capn10 Nars2 Tial1 Ppard Armcx1 Slc35a4 Acad8 Pop7 Ralgapb Cdca7l Ctla4 Camk1g Zfp407 Napa Spart Zdhhc15 Ppp1r12a Zfx Rps27a Rassf9 Vegfc Rpe Mbnl3 Mir199a-1 Camta2
Cyp2r1 Pcmt1 Rnf34 0610039K10Rik Zic3 Pcdhgb8 Rce1 Tyw3 Adck1 Dync1li2 Hddc2 Nhej1 Mtx1 Zfp948 Sfpq Atf7ip Mir762 Zswim9 Sclt1 Tpgs1 4930465K10Rik Pttg1ip Aff1 Rnaseh2b Atg2b
Mis12 Zfp488 Skp1 Adat2 Cep57l1 1810021B22Rik Daw1 Cnot6l Acap3 Rbsn Agtr2 Ppwd1 Polr3d Rnf227 Snrnp48 Aco1 Mtcp1 Commd1 Cpa6 Npat Zfp3 Spry2 Slc43a2 Zfp414 Atp13a1
Cnot3 Golph3 Hps1 Mcm8 Rheb Galc Crim1 Armc8 Ndufb11 Pth1r Synj2bp Paip2b Commd6 Degs1 Pcgf6 Melk Angptl1 E2f2 C1d Ss18 Manea Ifrd1 Usp10 Isyna1 Snhg12
Ostc Odf2l Otud7b Shld2 Mlh3 Morc2a Eif3c Ttc8 Itfg2 Tex30 Tbc1d8b Peli2 Gpatch2 Smarcb1 Chd4 Pkia Phf20l1 Eme1 Pgap3 Arf2 Mrc2 Idua Tsc1 Hat1 Zfp108
2010109A12Rik Paics Arl8a Ppp1r15a BC051142 Cpeb2 Dzip1l Zfp322a Gtf2b Mef2c Flot1 Phf1 Cyp20a1 Ankrd50 Pim3 Six1 Gstm7 Agk Serf1 C230035I16Rik Fbxw4 Atxn7l2 Nup98 Tekt2 Rab34
Zfp607a Mir214 Atg4c Amn1 Zfp346 Ift70b Nsun3 Creb5 Rsrc1 Trappc13 Ppp3r1 Psma4 2810408A11Rik Ssr3 Lrig1 Gm6787 Olfml1 Bora Cox16 Atxn10 Map7d1 Bmp15 Zscan22 Zfp882 Tgif1
Ncbp1 Ercc1 Cwf19l1 Sars2 Lca5 Uty Ptger1 Cox7b Tmem119 Hmga2 Dync1i2 Tor1b Tmem64 Lpcat1 Anapc13 Znrf1 Senp1 Babam2 Ndufb2 Cnot9 Rpl34-ps1 Stab1 Rnps1 Saal1 BC037704
RAB1 Ccnh Zfp607b Zfp9 Cspg4 Eid2 Tdg Eid2b Rad52 Rcc2 Hdgf Creb3l4 Unk Prdm15 Pms1 Mtrf1 Snrpg Ly96 Pdf Cyp2j9 Sntb2 Coil Fbxl12os Tspan14 Snx15
Ipo7 Atp5mk Rgs19 Snrnp35 Nup58 Etaa1 Zfp866 Phactr4 Zfp113 Spsb2 Ptpn21 Rrp1b Uckl1 Fras1 Edc4 Pdgfd Kif26b Nipa1 Rps9 Dcps Telo2 Letm2 Ccdc191 Tjap1 Col6a1
Nudcd2 Ggnbp2 Timm17a Pygb Topors Wdr6 Impdh2 Fahd1 Cep72 Aldh4a1 Map2k1 Abcb10 Rnf168 BC056474 Scamp2 Med1 Spata2 Tcaim Mir5100 Zc3hav1l Cttn

Gene list: H3K27ac limb mm9
